# Coloboma of iris

Organism: Homo sapiens
Source: Enrichr library Rare Diseases GeneRIF ARCHS4 Predictions
Set type: genes associated with a disease
Resource: https://www.ncbi.nlm.nih.gov/gene/about-generif

Genes (200):
ABL1, ADAMTS7, ADGRL2, AFDN, AHCY, AIF1L, AJUBA, ANKS6, ANOS1, AP3D1, BCAR1, BCL9, C13orf42, CACHD1, CAD, CARM1, CBS, CBX1, CBX2, CD276, CDC25A, CDC42BPB, CECR2, CHD4, CKAP5,
CLDN6, CLIC4, CNMD, CNOT12, COL18A1, COL4A5, COL4A6, CSNK1E, CTNNA1, CTNND1, CYP2S1, DAG1, DBN1, DNMT3B, ENAH, EPHB4, FADS2, FBN3, FBXL19, FERMT2, FGD1, FGFR1, FKBP10, FRAS1, FSCN1,
FUBP3, FZD2, FZD7, GANAB, GCN1, GLDC, GLI2, GLI3, GPC4, GPR176, GPT2, GTF3C1, GULP1, HCFC1, HIP1, HMGA2, HMGB3, HNRNPA0, HNRNPA1, HNRNPA2B1, HS6ST1, ICMT, IGF2BP1, IGF2BP2, IGF2BP3,
ILF3, IPO5, ITGB5, JPT2, KDELR1, KDM1A, KHSRP, KIRREL1, KPNB1, L1TD1, LAMB2, LAMC1, LARP1, LGR4, LIN28A, LIN28B, LLGL1, LMNB2, LOC102724560, LRRC8A, LRRK1, LRRN1, LZTS2, MDK, MEGF8,
MFAP2, MFGE8, MYH10, NACC1, NASP, NAV2, NDST1, NECTIN2, NFATC4, NFE2L1, NLGN2, NLGN4X, NONO, NOTCH3, NT5DC2, NUCKS1, NUP205, NXN, PAICS, PARP1, PCGF2, PDIA6, PHC1, PHGDH, PKDCC,
PLXNA1, PLXNB1, PODXL, POU5F1, PSAT1, PTBP1, PTK7, PTMS, PTPRF, PTPRG, PTPRS, PXDN, QPRT, RAI14, RBPMS, RBPMS2, RCC2, RCOR2, RRAS2, SALL1, SALL2, SELENON, SEMA6A, SEPHS1, SEPTIN10,
SERPINH1, SFRP1, SH3BP4, SLC12A4, SLC16A1, SLC25A13, SLC39A1, SLC39A14, SLC39A7, SLC7A3, SMARCA4, SMARCC1, SMARCD1, SMO, SNX33, SPINDOC, SSRP1, TBC1D16, TCF3, TCF7L1, TEAD1, TEAD2, TEAD3, TEAD4, TENM3,
TENT5B, TERF1, TGIF1, TICRR, TIMELESS, TJP1, TRIM24, TRIM28, TRIM71, TTYH3, TUBB, UBFD1, UGP2, USP44, VANGL2, VRTN, WWC2, YES1, ZBTB12, ZC3H7B, ZIC5, ZMYM3, ZNF219, ZNF423, ZSCAN10
